Gene list: p0003
Species: Homo sapiens
Database: Harmonizome dataset GeneRIF Biological Term Annotations
Set type: biological term
Association: gene-biological term associations from literature-supported statements describing functions of genes
Measurement: association by literature curation

Genes (9):
CDKN2B CFH CYP1A2 HTR1B HTR2C IGFBP7 IL6 MMP8 TLR4
